Signature: breast ductal carcinoma
Species: Homo sapiens
Database: PTMsigDB
Category: disease-associated sites curated by PhosphoSitePlus

Proteins with sites that go up (6):
- AR (androgen receptor): S516 up; PMID 28415597
- CASP8 (caspase 8): S387 up; PMID 20937773
- MAPK1 (mitogen-activated protein kinase 1): T185 up; Y187 up; PMID 28415597
- MAPK3 (mitogen-activated protein kinase 3): T202 up; Y204 up; PMID 28415597
- NUCKS1 (nuclear casein kinase and cyclin dependent kinase substrate 1): K184-ac up; K188-ac up; K196-ac up; K64-me up; K218-me up; K175-me up; K9-ac up; K35-ac up
- PAK1 (p21 (RAC1) activated kinase 1): Y285 up; PMID 25466889

Proteins with sites that go down (4):
- PIP5K1C (phosphatidylinositol-4-phosphate 5-kinase type 1 gamma): S448 down; PMID 30555634
- SNAI1 (snail family transcriptional repressor 1): S11 down; PMID 22276203
- EEF1A1 (eukaryotic translation elongation factor 1 alpha 1): S300 down; PMID 20832312
- PRLR (prolactin receptor): S349 down; PMID 16278670
